# regulation of germinal center formation

Organism: Mus musculus
Source: Gene Ontology annotations
Aspect: biological process
Evidence codes: IMP mutant phenotype

Any process that modulates the frequency, rate, or extent of germinal center formation.

Genes annotated directly (4):
- Mef2c (myocyte enhancer factor 2C): involved in, IMP PMID:18438409
- Pkn1 (protein kinase N1): acts upstream of or within, IMP PMID:23223530
- Rc3h1 (RING CCCH (C3H) domains 1): involved in, IMP PMID:15917799; IMP PMID:19217324
- Tnfaip3 (tumor necrosis factor, alpha-induced protein 3): involved in, IMP PMID:21088135

Further genes annotated to more specific terms (6):
- Ada (adenosine deaminase)
- Foxj1 (forkhead box J1)
- H2-DMa (histocompatibility 2, class II, locus DMa)
- Tnfrsf13c (tumor necrosis factor receptor superfamily, member 13c)
- Tnfsf13 (tumor necrosis factor (ligand) superfamily, member 13)
- Tnfsf13b (tumor necrosis factor (ligand) superfamily, member 13b)

Identifier: GO:0002634
Parent terms: is a regulation of adaptive immune response based on somatic recombination of immune receptors built from immunoglobulin superfamily domains; is a regulation of anatomical structure morphogenesis
Regulates: regulates germinal center formation
Child terms with annotated genes: negative regulation of germinal center formation (2); positive regulation of germinal center formation (5)
